hexosyltransferase activity
Candida albicans SC5314, Gene Ontology annotations

Catalysis of the transfer of a hexosyl group from one compound (donor) to another (acceptor).

Identifier: GO:0016758
Synonyms: transferase activity, transferring hexosyl groups
Parent terms: is a glycosyltransferase activity
Child terms with annotated genes: mannosyltransferase activity (53); mannosylphosphate transferase activity (3); 1,4-alpha-glucan branching enzyme activity (1); 4-alpha-glucanotransferase activity (1); oligosaccharyl transferase activity (3); 1,4-alpha-oligoglucan phosphorylase activity (1); acetylglucosaminyltransferase activity (7); inositol phosphoceramide synthase activity (1); glucosyltransferase activity (15)
Aspect: molecular function
Evidence codes: IEA electronic annotation

Genes annotated directly (2):
- ALG8 (dolichyl-P-Glc:Glc1Man(9)GlcNAc(2)-PP-dolichol alpha-1,3-glucosyltransferase): enables, IEA
- CAALFM_C100810WA (N-acetylglucosaminyldiphosphodolichol N-acetylglucosaminyltransferase catalytic subunit): enables, IEA

Further genes annotated to more specific terms (81):
ALG1 ALG11 ALG2 ALG5 ALG6 ALG9 ANP1 AUR1 BMT1 BMT3 BMT5 BMT6 BMT7 BMT8 BMT9 CAALFM_C101360CA CAALFM_C104280CA CAALFM_C205050CA CAALFM_C306410CA CAALFM_C505020CA CAALFM_C505040WA CAALFM_C602940CA CAALFM_C604340WA CHS1 CHS2
CHS3 CHS8 DIE2 DPM1 DPM2 DPM3 ECM39 GAC1 GDB1 GLC3 GLG2 GPH1 GPI1 GPI14 GSC1 GSL1 GSL2 GSY1 HOC1 HSX11 KRE5 KTR2 KTR4 MIT1 MNN1
MNN10 MNN11 MNN12 MNN13 MNN14 MNN15 MNN2 MNN21 MNN22 MNN23 MNN24 MNN26 MNN45 MNN9 MNT1 MNT2 MNT3 MNT4 OCH1 PMT1 PMT2 PMT4 PMT5 PMT6 RHD1
SMP3 SPT14 STT3 TPS1 UGT51C1 VAN1
